Cat Eye syndrome
Homo sapiens, Enrichr library Rare Diseases AutoRIF Gene Lists

Set type: genes associated with a disease
Resource: https://amp.pharm.mssm.edu/geneshot/

Genes (56):
- ADA (adenosine deaminase)
- ADA2 (adenosine deaminase 2)
- ARSA (arylsulfatase A)
- ATP6V1E1 (ATPase H+ transporting V1 subunit E1)
- ATP6V1E2 (ATPase H+ transporting V1 subunit E2)
- BCR (BCR activator of RhoGEF and GTPase)
- BID (BH3 interacting domain death agonist)
- BUB3 (BUB3 mitotic checkpoint protein)
- C2 (complement C2)
- CASK (calcium/calmodulin dependent serine protein kinase)
- CAST (calpastatin)
- CD14 (CD14 molecule)
- CECR2 (CECR2 histone acetyl-lysine reader)
- CECR7 (cat eye syndrome chromosome region, candidate 7)
- CITED2 (Cbp/p300 interacting transactivator with ED-rich tail 2)
- CRKL (CRK like proto-oncogene, adaptor protein)
- EFNB1 (ephrin B1)
- ESS2 (ess-2 spliceosome associated protein)
- FMR1 (fragile X messenger ribonucleoprotein 1)
- GATA4 (GATA binding protein 4)
- GNB1L (G protein subunit beta 1 like)
- GNE (glucosamine (UDP-N-acetyl)-2-epimerase/N-acetylmannosamine kinase)
- GSTT2 (glutathione S-transferase theta 2 (gene/pseudogene))
- H2AX (H2A.X variant histone)
- HESX1 (HESX homeobox 1)
- IGSF3 (immunoglobulin superfamily member 3)
- IHH (Indian hedgehog signaling molecule)
- IL10 (interleukin 10)
- IL17C (interleukin 17C)
- IL17RA (interleukin 17 receptor A)
- KIT (KIT proto-oncogene, receptor tyrosine kinase)
- LHX4 (LIM homeobox 4)
- LRPPRC (leucine rich pentatricopeptide repeat containing)
- MED12 (mediator complex subunit 12)
- NF2 (NF2, moesin-ezrin-radixin like (MERLIN) tumor suppressor)
- NSD1 (nuclear receptor binding SET domain protein 1)
- PDE1A (phosphodiesterase 1A)
- PDGFB (platelet derived growth factor subunit B)
- PIK3CA (phosphatidylinositol-4,5-bisphosphate 3-kinase catalytic subunit alpha)
- PLAU (plasminogen activator, urokinase)
- PPP1R1C (protein phosphatase 1 regulatory inhibitor subunit 1C)
- PRODH (proline dehydrogenase 1)
- PTER (phosphotriesterase related)
- RASSF1 (Ras association domain family member 1)
- S100A9 (S100 calcium binding protein A9)
- SALL1 (spalt like transcription factor 1)
- SERPIND1 (serpin family D member 1)
- SLC25A18 (solute carrier family 25 member 18)
- SMARCA4 (SWI/SNF related BAF chromatin remodeling complex subunit ATPase 4)
- SOX7 (SRY-box transcription factor 7)
- TBX1 (T-box transcription factor 1)
- TNF (tumor necrosis factor)
- TOP3B (DNA topoisomerase III beta)
- UPF3B (UPF3B regulator of nonsense mediated mRNA decay)
- USP18 (ubiquitin specific peptidase 18)
- UXT (ubiquitously expressed prefoldin like chaperone)
